GO term: zinc ion transport
Species: Xenopus tropicalis
Database: Gene Ontology annotations
Description: The directed movement of zinc (Zn II) ions into, out of or within a cell, or between cells, by means of some agent such as a transporter or pore.
Identifier: GO:0006829
Synonyms: zinc II ion transport; zinc transport
Parent terms: is a transition metal ion transport
Child terms with annotated genes: zinc ion transmembrane transport (25)
Aspect: biological process
Evidence codes: IBA biological aspect of ancestor; IEA electronic annotation

Genes annotated directly (2):
- slc30a6 (solute carrier family 30 (zinc transporter), member 6): involved in, IBA
- slc30a9 (solute carrier family 30 (zinc transporter), member 9): acts upstream of or within, IEA | involved in, IBA

Genes annotated directly: acts upstream of or within, IEA (9):
LOC613053, slc30a5, slc30a7, slc39a1, slc39a11, slc39a1l, slc39a2, slc39a3, slc39a9

Further genes annotated to more specific terms (16):
LOC101730999, slc30a1, slc30a10, slc30a2, slc30a3, slc30a4, slc30a8, slc39a10, slc39a12, slc39a13, slc39a14, slc39a4, slc39a5, slc39a6, slc39a7, slc39a8
